PMC2819730__F1
Homo sapiens, Harmonizome dataset PFOCR Pathway Figure Associations 2024

Urine-based assays for the detection of bladder cancer (Pathway Figure Optical Character Recognition, )

Study: PMC2819730
Link: https://pfocr.wikipathways.org/figures/PMC2819730__F1.html
Set type: pathway
Association: protein-pathway associations extracted from figures in published literature
Measurement: association by literature curation

Genes (22):
- AGT (angiotensinogen)
- AMFR (autocrine motility factor receptor)
- APOE (apolipoprotein E)
- ATF3 (activating transcription factor 3)
- BMP7 (bone morphogenetic protein 7)
- CTNNA1 (catenin alpha 1)
- CYP20A1 (cytochrome P450 family 20 subfamily A member 1)
- ERBB2 (erb-b2 receptor tyrosine kinase 2)
- EVX1 (even-skipped homeobox 1)
- F11R (F11 receptor)
- FKBP1A (FKBP prolyl isomerase 1A)
- FLT1 (fms related receptor tyrosine kinase 1)
- GAB1 (GRB2 associated binding protein 1)
- GNB1 (G protein subunit beta 1)
- HHIP (hedgehog interacting protein)
- LEPR (leptin receptor)
- LRP8 (LDL receptor related protein 8)
- PIK3CG (phosphatidylinositol-4,5-bisphosphate 3-kinase catalytic subunit gamma)
- SPHK1 (sphingosine kinase 1)
- TFRC (transferrin receptor)
- TGFBR1 (transforming growth factor beta receptor 1)
- TLR2 (toll like receptor 2)
